Organism: Homo sapiens
Source: miEAA, miRPathDB GO Cellular component mature

microRNAs (9):
hsa-miR-99a-5p hsa-miR-744-5p hsa-miR-3176 hsa-miR-16-5p hsa-miR-3146 hsa-let-7c-5p hsa-miR-378a-3p hsa-miR-615-3p hsa-miR-484

microRNA set: mitochondrial envelope
